# Central memory CD8+ T cell, Lymphoid tissue

Organism: Mus musculus
Source: CellMarker 2.0
Tissue: Lymphoid tissue
Condition: normal

Marker genes (2):
- Cd44 (CD44 antigen): experiment (PMID 33643325)
- Sell (selectin, lymphocyte): reported as CD62L; experiment (PMID 33643325)

Cell Ontology: CL:0000907
Papers: Berberine Promotes Induction of Immunological Tolerance to an Allograft via Downregulating Memory CD8 + T-Cells Through Altering the Gut Microbiota. Frontiers in immunology 2021 (PMID 33643325)
